Organism: Homo sapiens
Source: Harmonizome dataset PFOCR Pathway Figure Associations 2024
Set type: pathway
Association: protein-pathway associations extracted from figures in published literature
Measurement: association by literature curation

Genes (25):
- FOS (Fos proto-oncogene, AP-1 transcription factor subunit)
- MAP2K3 (mitogen-activated protein kinase kinase 3)
- FPR1 (formyl peptide receptor 1)
- CTSS (cathepsin S)
- CSF1R (colony stimulating factor 1 receptor)
- ACVR1 (activin A receptor type 1)
- CX3CR1 (C-X3-C motif chemokine receptor 1)
- MEFV (MEFV innate immunity regulator, pyrin)
- PTGDS (prostaglandin D2 synthase)
- IFNGR1 (interferon gamma receptor 1)
- PIK3R1 (phosphoinositide-3-kinase regulatory subunit 1)
- CSF3R (colony stimulating factor 3 receptor)
- MYD88 (MYD88 innate immune signal transduction adaptor)
- MAPK13 (mitogen-activated protein kinase 13)
- TICAM2 (TIR domain containing adaptor molecule 2)
- CYBB (cytochrome b-245 beta chain)
- HMGB2 (high mobility group box 2)
- ICAM2 (intercellular adhesion molecule 2)
- PYCARD (PYD and CARD domain containing)
- MAPK14 (mitogen-activated protein kinase 14)
- TYROBP (transmembrane immune signaling adaptor TYROBP)
- NOX1 (NADPH oxidase 1)
- B2M (beta-2-microglobulin)
- ICAM4 (intercellular adhesion molecule 4 (Landsteiner-Wiener blood group))
- HMGB1 (high mobility group box 1)

Gene set: PMC11082748__F5
Genes (N = 21) detected by IPA as involved in the neuroimmune pathway were entered into a representation using the GeneMANIA algorithm (Pathway Figure Optical Character Recognition, )
Study: PMC11082748
Link: https://pfocr.wikipathways.org/figures/PMC11082748__F5.html
